Organism: Homo sapiens
Source: Human Reference Atlas ASCT+B tables
Organ: allen brain
References: Bakken, Trygve E et al. 2021. “Comparative Cellular Analysis of Motor Cortex in Human, Marmoset and Mouse.” Nature 598 (7879): 111–19. https://doi.org/10.1038/s41586-021-03465-8.; https://doi.org/10.1038/s41586-021-03465-8

Gene markers (5):
LOC100128497, LOC105376081, LOC101927281, TYRP1, KCNH8

Cell type: Exc L3-5 RORB LAMA4, allen brain
Located in: Primary motor cortex
